# WAY-349857

Organism: Homo sapiens
Source: Probes & Drugs

Targets (7):
- ALDH1A1 (aldehyde dehydrogenase 1 family member A1): biochemical pActivity 4.4
- FFP: biochemical pActivity 4.25
- HTT (huntingtin): biochemical pActivity 4.9
- KDM4E (lysine demethylase 4E): biochemical pActivity 4.4
- KMT2A (lysine methyltransferase 2A): biochemical pActivity 4.7
- MAPK10 (mitogen-activated protein kinase 10): biochemical pActivity 5.23
- MEN1 (menin 1): biochemical pActivity 4.7
